microRNA set: glycylpeptide N-tetradecanoyltransferase activity (GO:0004379)
Species: Homo sapiens
Database: miEAA, GO Annotations indirect mature

microRNAs (10):
- hsa-miR-181a-5p
- hsa-miR-181b-5p
- hsa-miR-181c-5p
- hsa-miR-181d-5p
- hsa-miR-186-5p
- hsa-miR-193b-3p
- hsa-miR-23b-3p
- hsa-miR-30d-5p
- hsa-miR-615-3p
- hsa-miR-744-5p
